Structure: adult Malpighian tubule
Species: Drosophila melanogaster
Database: Alliance of Genome Resources curated wild-type expression
Description: Malpighian tubule of the adult. It is very similar to that of the larva, except that the initial segment of the anterior tubule is much smaller in the adult.
Identifier: FBbt:00005725
Parent terms: is a Malpighian tubule; part of adult excretory system
Child terms with annotated genes: adult anterior Malpighian tubule (3); adult Malpighian tubule segment (19); adult specialized Malpighian tubule cell (25)

Genes expressed here (68):
- a (arc): (adult stage, in situ reporter) PMID:15345053
- alphaTub84B (alpha-Tubulin at 84B): (adult stage, in situ reporter) PMID:8065369
- Appl (beta amyloid protein precursor-like): (adult stage, in situ reporter) PMID:18809674
- CapaR (Capability receptor): (adult stage, microarray) PMID:22253819
- CG10413 (uncharacterized protein): (adult stage, RT-PCR) PMID:12864912
- cry (cryptochrome): (adult stage, in situ reporter) PMID:28781048
- ct (cut): (adult stage, immunohistochemistry) PMID:15345053
- Dh44-R2 (Diuretic hormone 44 receptor 2): (adult stage, protein expression) PMID:26896569
- Dredd (Death related ced-3/Nedd2-like caspase): (adult stage, RT-PCR) PMID:15894191
- dsx (doublesex): (adult stage, in situ reporter) PMID:24991959; (adult stage, in situ reporter) PMID:20454565; 1 more
- EcR (Ecdysone receptor): (adult stage, immunohistochemistry) PMID:21507325
- Fadd (Fas-associated death domain): (adult stage, RT-PCR) PMID:15894191
- Fer1HCH (Ferritin 1 heavy chain homologue): (adult stage, RT-PCR) PMID:20565922; (day 3 of adulthood, RT-PCR) PMID:20565922
- Fer2LCH (Ferritin 2 light chain homologue): (adult stage, RT-PCR) PMID:20565922; (day 3 of adulthood, RT-PCR) PMID:20565922
- Fer3HCH (Ferritin 3 heavy chain homologue): (day 3 of adulthood, RT-PCR) PMID:20565922; (adult stage, RT-PCR) PMID:20565922
- GC1 (Glutamate Carrier 1): (adult stage, RT-PCR) PMID:23850633
- how (held out wings): (adult stage, in situ reporter) PMID:9171057
- IKKbeta (I-kappaB kinase beta): (adult stage, RT-PCR) PMID:15894191
- imd (immune deficiency): (adult stage, RT-PCR) PMID:15894191
- Irk1 (Inwardly rectifying potassium channel 1): (adult stage, RT-PCR) PMID:16169954
- Irk2 (Inwardly rectifying potassium channel 2): (adult stage, RT-PCR) PMID:16169954
- Irk3 (Inwardly rectifying potassium channel 3): (adult stage, RT-PCR) PMID:16169954
- kcc (kazachoc): (adult stage, RT-PCR) PMID:12864912
- key (kenny): (adult stage, RT-PCR) PMID:15894191
- lectin-37Da (lectin-37Da): (adult stage, RT-PCR) PMID:16475980
- lectin-37Db (lectin-37Db): (adult stage, RT-PCR) PMID:16475980
- Lgr3 (Leucine-rich repeat-containing G protein-coupled receptor 3): (adult stage, RT-PCR) PMID:25064813
- Lgr4 (Leucine-rich repeat-containing G protein-coupled receptor 4): (adult stage, RT-PCR) PMID:25064813
- Lkr (Leucokinin receptor): (adult stage, RNA in situ) PMID:15855386
- Lpin (Lipin): (adult stage, immunohistochemistry) PMID:21300783
- Mco1 (Multicopper oxidase 1): (adult stage, immunohistochemistry) PMID:22847425
- mesh (mesh): (adult stage, immunohistochemistry) PMID:22854041
- mfrn (mitoferrin): (day 3 of adulthood, RT-PCR) PMID:20565922; (adult stage, RT-PCR) PMID:20565922
- Mvl (Malvolio): (adult stage, immunohistochemistry) PMID:16651563
- Nha1 (Na[+]/H[+] hydrogen antiporter 1): (adult stage, RNA in situ) PMID:18628302
- Nha2 (Na[+]/H[+] hydrogen antiporter 2): (adult stage, RNA in situ) PMID:18628302
- Nhe1 (Na[+]/H[+] hydrogen exchanger 1): (adult stage, immunohistochemistry) PMID:18628302
- Nhe2 (Na[+]/H[+] hydrogen exchanger 2): (adult stage, immunohistochemistry) PMID:18628302
- Oct-TyrR (Octopamine-Tyramine receptor): (adult stage, RT-PCR) PMID:12444020
- Octbeta2R (Octopamine beta2 receptor): (adult stage, RT-PCR) PMID:25743690
- Octbeta3R (Octopamine beta3 receptor): (adult stage, RT-PCR) PMID:25743690; (adult stage, in situ reporter) PMID:25743690
- per (period): (adult stage, in situ reporter) PMID:10842219; (adult stage, immunohistochemistry) PMID:22217096
- PGRP-LA (Peptidoglycan recognition protein LA): (adult stage, RT-PCR) PMID:23922788
- PGRP-LC (Peptidoglycan recognition protein LC): (adult stage, RT-PCR) PMID:15894191
- ph-p (polyhomeotic proximal): (adult stage, immunohistochemistry) PMID:15345053
- Rel (Relish): (adult stage, RT-PCR) PMID:15894191
- salt (salty dog): (adult stage, RT-PCR) PMID:19018044
- Ssk (Snakeskin): (adult stage, immunohistochemistry) PMID:22328496
- subdued (subdued): (adult stage, in situ reporter) PMID:25505177
- Tab2 (TAK1-associated binding protein 2): (adult stage, in situ reporter) PMID:15345053
- Tak1 (TGF-beta activated kinase 1): (adult stage, RT-PCR) PMID:15894191
- tim (timeless): (adult stage, in situ reporter) PMID:10842219
- Tmem63 (Transmembrane protein 63): (adult stage, in situ reporter) PMID:38388853
- TyrR (Tyramine receptor): (adult stage, RT-PCR) PMID:25743690; (adult stage, in situ reporter) PMID:25743690
- Vha100-2 (Vacuolar H[+] ATPase 100kD subunit 2): (adult stage, RNA in situ) PMID:15855386
- Vha26 (Vacuolar H[+]-ATPase 26kD subunit): (adult stage, RNA in situ) PMID:15855386
- Vha36-1 (Vacuolar H[+] ATPase 36kD subunit 1): (adult stage, RNA in situ) PMID:15855386
- Vha44 (Vacuolar H[+] ATPase 44kD subunit): (adult stage, RNA in situ) PMID:15855386
- Vha55 (Vacuolar H[+]-ATPase 55kD subunit): (adult stage, RNA in situ) PMID:15855386
- Vha68-2 (Vacuolar H[+] ATPase 68 kDa subunit 2): (adult stage, RNA in situ) PMID:15855386
- VhaAC39-1 (Vacuolar H[+] ATPase AC39 subunit 1): (adult stage, RNA in situ) PMID:15855386
- VhaAC45 (Vacuolar H[+] ATPase AC45 accessory subunit): (adult stage, RNA in situ) PMID:15855386
- VhaM9.7-b (Vacuolar H[+] ATPase M9.7 subunit b): (adult stage, RNA in situ) PMID:15855386
- VhaPPA1-1 (Vacuolar H[+] ATPase PPA1 subunit 1): (adult stage, RNA in situ) PMID:15855386
- VhaSFD (Vacuolar H[+]-ATPase SFD subunit): (adult stage, RNA in situ) PMID:15855386
- vvl (ventral veins lacking): (adult stage, protein expression) PMID:20457811
- w (white): (adult stage, transcript expression) PMID:18310115
- Zip71B (Zinc/iron regulated transporter-related protein 71B): (adult stage, immunohistochemistry) PMID:30520657

Further genes annotated to more specific terms (24):
- hth (homothorax)
- Pde6 (Phosphodiesterase 6)
- CG31272 (uncharacterized protein)
- Ilp5 (Insulin-like peptide 5)
- Uro (Urate oxidase)
- Dh31-R (Diuretic hormone 31 Receptor)
- Alp4 (Alkaline phosphatase 4)
- Best2 (Bestrophin 2)
- ClC-a (Chloride channel-a)
- Drip (drip)
- rumpel (rumpel)
- Prip (prip)
- bun (bunched)
- Btnd (Biotinidase)
- TkR99D (Tachykinin-like receptor at 99D)
- pnt (pointed)
- tsh (teashirt)
- corto (corto)
- pHCl-2 (pH-sensitive chloride channel 2)
- Eglp2 (Entomoglyceroporin 2)
- SecCl (Secretory chloride channel)
- Eglp4 (Entomoglyceroporin 4)
- CG14963 (uncharacterized protein)
- sesB (stress-sensitive B)
